Organism: Arabidopsis thaliana
Source: Plant Cistrome DAP-seq (O'Malley et al. 2016) (part 2 of 2)
Assay: DAP-seq on native, methylated leaf genomic DNA
Peaks: 10285
Target rule: peak summit from 1,000 bp upstream to 200 bp downstream of the gene start

Genes with a peak near their start, continued:
AT4G16230, AT4G16450, AT4G16560, AT4G16720, AT4G16765, AT4G17080, AT4G17100, AT4G17260, AT4G17430, AT4G17440, AT4G17453, AT4G17765, AT4G17790, AT4G17800, AT4G17850, AT4G17860, AT4G18260, AT4G18340, AT4G18425, AT4G18540, AT4G18630, AT4G18670, AT4G18823, AT4G18940, AT4G19150,
AT4G19220, AT4G19670, AT4G19750, AT4G20040, AT4G20460, AT4G20470, AT4G20770, AT4G20860, AT4G21060, AT4G21215, AT4G21323, AT4G21580, AT4G21630, AT4G21640, AT4G21745, AT4G21895, AT4G21926, AT4G21970, AT4G22160, AT4G22214, AT4G22230, AT4G22290, AT4G22630, AT4G22800, AT4G22810,
AT4G22820, AT4G22870, AT4G22900, AT4G23090, AT4G23110, AT4G23440, AT4G23520, AT4G23530, AT4G23680, AT4G23740, AT4G23820, AT4G23970, AT4G24050, AT4G24110, AT4G24275, AT4G24420, AT4G24480, AT4G24550, AT4G24805, AT4G24974, AT4G24975, AT4G25030, AT4G25070, AT4G25250, AT4G25400,
AT4G25600, AT4G25620, AT4G25845, AT4G26255, AT4G26310, AT4G26630, AT4G26820, AT4G26920, AT4G27300, AT4G27480, AT4G27595, AT4G27654, AT4G27657, AT4G27740, AT4G28150, AT4G28160, AT4G28162, AT4G28170, AT4G28690, AT4G28770, AT4G28775, AT4G28780, AT4G28920, AT4G28930, AT4G28940,
AT4G29110, AT4G29270, AT4G29440, AT4G29620, AT4G29650, AT4G29770, AT4G29890, AT4G29930, AT4G30020, AT4G30060, AT4G30170, AT4G30460, AT4G30490, AT4G30500, AT4G30670, AT4G30680, AT4G30690, AT4G30750, AT4G30760, AT4G30830, AT4G30990, AT4G30993, AT4G31020, AT4G31140, AT4G31250,
AT4G31265, AT4G31330, AT4G31470, AT4G31480, AT4G31680, AT4G31930, AT4G32030, AT4G32370, AT4G32375, AT4G32378, AT4G32380, AT4G32560, AT4G32750, AT4G32760, AT4G32970, AT4G33150, AT4G33690, AT4G33720, AT4G33740, AT4G33985, AT4G34588, AT4G34690, AT4G34695, AT4G34780, AT4G34790,
AT4G34800, AT4G34881, AT4G34950, AT4G35030, AT4G35130, AT4G35240, AT4G35510, AT4G35519, AT4G35820, AT4G35837, AT4G35840, AT4G35850, AT4G35940, AT4G35985, AT4G35987, AT4G36180, AT4G36190, AT4G36195, AT4G36370, AT4G36550, AT4G36590, AT4G36600, AT4G36700, AT4G36750, AT4G36850,
AT4G36980, AT4G37225, AT4G37235, AT4G37250, AT4G37280, AT4G37432, AT4G37480, AT4G37510, AT4G37700, AT4G37860, AT4G37950, AT4G38060, AT4G38490, AT4G38495, AT4G38660, AT4G38690, AT4G38860, AT4G39130, AT4G39190, AT4G39580, AT4G39600, AT4G39720, AT4G39760, AT4G39795, AT4G39900,
AT5G01075, AT5G01090, AT5G01230, AT5G01280, AT5G01290, AT5G01300, AT5G01365, AT5G01542, AT5G01710, AT5G01712, AT5G01881, AT5G02080, AT5G02140, AT5G02350, AT5G02480, AT5G02530, AT5G02580, AT5G02590, AT5G02640, AT5G02890, AT5G02990, AT5G03060, AT5G03310, AT5G03345, AT5G03435,
AT5G03500, AT5G03510, AT5G04000, AT5G04250, AT5G04267, AT5G04386, AT5G04440, AT5G04830, AT5G04840, AT5G04970, AT5G05060, AT5G05070, AT5G05110, AT5G05330, AT5G05820, AT5G05830, AT5G06040, AT5G06050, AT5G06370, AT5G06380, AT5G06520, AT5G06670, AT5G07080, AT5G07170, AT5G07225,
AT5G07230, AT5G07410, AT5G07570, AT5G07600, AT5G07620, AT5G07630, AT5G07675, AT5G07800, AT5G07860, AT5G07870, AT5G08240, AT5G08440, AT5G08520, AT5G08650, AT5G08660, AT5G09210, AT5G09460, AT5G09461, AT5G09462, AT5G09463, AT5G09490, AT5G10160, AT5G10190, AT5G10210, AT5G10420,
AT5G10620, AT5G10750, AT5G10800, AT5G10960, AT5G10990, AT5G11080, AT5G11130, AT5G11220, AT5G11280, AT5G11660, AT5G11810, AT5G11910, AT5G11980, AT5G11990, AT5G12043, AT5G12050, AT5G12190, AT5G12260, AT5G12300, AT5G12323, AT5G12930, AT5G13200, AT5G13660, AT5G14290, AT5G14330,
AT5G14460, AT5G14480, AT5G14770, AT5G14850, AT5G14860, AT5G15060, AT5G15070, AT5G15120, AT5G15190, AT5G15240, AT5G15254, AT5G15500, AT5G15510, AT5G15725, AT5G15815, AT5G15820, AT5G15910, AT5G16120, AT5G16140, AT5G16453, AT5G16520, AT5G16567, AT5G16650, AT5G16730, AT5G17080,
AT5G17350, AT5G17580, AT5G17700, AT5G17795, AT5G18260, AT5G18310, AT5G18362, AT5G18370, AT5G18420, AT5G18490, AT5G18500, AT5G19025, AT5G19050, AT5G19095, AT5G19172, AT5G19270, AT5G19340, AT5G19350, AT5G19590, AT5G19680, AT5G20225, AT5G20840, AT5G20885, AT5G21970, AT5G22070,
AT5G22310, AT5G22315, AT5G22560, AT5G22700, AT5G23170, AT5G23180, AT5G23430, AT5G23490, AT5G23870, AT5G24206, AT5G24370, AT5G24500, AT5G24650, AT5G24830, AT5G25030, AT5G25040, AT5G25240, AT5G25280, AT5G25310, AT5G25550, AT5G25940, AT5G26250, AT5G26290, AT5G26630, AT5G26670,
AT5G26740, AT5G26970, AT5G27220, AT5G27230, AT5G27238, AT5G27330, AT5G27340, AT5G27850, AT5G27860, AT5G27930, AT5G27970, AT5G28010, AT5G28190, AT5G28442, AT5G28823, AT5G32440, AT5G32613, AT5G33370, AT5G35050, AT5G35200, AT5G35460, AT5G35480, AT5G35540, AT5G35560, AT5G35603,
AT5G35605, AT5G36080, AT5G36130, AT5G36210, AT5G36240, AT5G37430, AT5G37474, AT5G37560, AT5G37790, AT5G38020, AT5G38210, AT5G38270, AT5G38500, AT5G38810, AT5G39010, AT5G39090, AT5G39200, AT5G39330, AT5G39530, AT5G40320, AT5G40630, AT5G40645, AT5G40810, AT5G40900, AT5G41140,
AT5G41330, AT5G41350, AT5G41720, AT5G41761, AT5G41992, AT5G42000, AT5G42140, AT5G42146, AT5G42232, AT5G42320, AT5G42410, AT5G42420, AT5G42591, AT5G42660, AT5G42690, AT5G42895, AT5G43100, AT5G43403, AT5G43420, AT5G43450, AT5G43455, AT5G43460, AT5G43590, AT5G43680, AT5G43830,
AT5G43920, AT5G43930, AT5G44260, AT5G44265, AT5G44270, AT5G44310, AT5G44350, AT5G44410, AT5G44470, AT5G44495, AT5G44500, AT5G44572, AT5G44574, AT5G44590, AT5G44630, AT5G44820, AT5G44840, AT5G44860, AT5G44900, AT5G45095, AT5G45280, AT5G45630, AT5G45670, AT5G45880, AT5G46070,
AT5G46080, AT5G46090, AT5G46150, AT5G46440, AT5G46780, AT5G46810, AT5G46874, AT5G46900, AT5G47000, AT5G47060, AT5G47130, AT5G47160, AT5G47180, AT5G47330, AT5G47530, AT5G47540, AT5G47620, AT5G47900, AT5G47970, AT5G48050, AT5G48060, AT5G48110, AT5G48140, AT5G48175, AT5G48320,
AT5G48385, AT5G48465, AT5G48470, AT5G48550, AT5G48790, AT5G48900, AT5G49380, AT5G49530, AT5G49600, AT5G49760, AT5G49860, AT5G49870, AT5G49900, AT5G50030, AT5G50220, AT5G50361, AT5G50460, AT5G50801, AT5G50840, AT5G51390, AT5G51520, AT5G51670, AT5G51770, AT5G51845, AT5G51910,
AT5G51950, AT5G52050, AT5G52070, AT5G52140, AT5G52150, AT5G52160, AT5G52280, AT5G52420, AT5G52430, AT5G52530, AT5G52680, AT5G52690, AT5G52700, AT5G52710, AT5G52720, AT5G53030, AT5G53100, AT5G53110, AT5G53360, AT5G53380, AT5G53451, AT5G53480, AT5G53486, AT5G53500, AT5G53570,
AT5G53670, AT5G53905, AT5G53910, AT5G53940, AT5G54020, AT5G54360, AT5G54400, AT5G54520, AT5G54530, AT5G54569, AT5G54585, AT5G54750, AT5G54830, AT5G55140, AT5G55350, AT5G55505, AT5G55507, AT5G55508, AT5G55530, AT5G55570, AT5G55650, AT5G55660, AT5G55750, AT5G55900, AT5G56310,
AT5G56370, AT5G56430, AT5G56452, AT5G56460, AT5G56480, AT5G56530, AT5G56840, AT5G56850, AT5G56890, AT5G56960, AT5G57070, AT5G57200, AT5G57345, AT5G57391, AT5G57400, AT5G57650, AT5G57655, AT5G57670, AT5G57730, AT5G57770, AT5G57885, AT5G57910, AT5G58300, AT5G58420, AT5G58595,
AT5G58620, AT5G58830, AT5G58900, AT5G59050, AT5G59080, AT5G59110, AT5G59305, AT5G59540, AT5G59660, AT5G59760, AT5G59770, AT5G59960, AT5G59990, AT5G60150, AT5G60400, AT5G60460, AT5G60520, AT5G60553, AT5G60800, AT5G60840, AT5G61240, AT5G61290, AT5G61345, AT5G61445, AT5G61490,
AT5G61605, AT5G61660, AT5G61970, AT5G61990, AT5G62110, AT5G62130, AT5G62210, AT5G62280, AT5G62360, AT5G62370, AT5G62627, AT5G62760, AT5G62770, AT5G62820, AT5G62900, AT5G62970, AT5G63080, AT5G63180, AT5G63350, AT5G63410, AT5G64030, AT5G64100, AT5G64110, AT5G64120, AT5G64160,
AT5G64170, AT5G64180, AT5G64420, AT5G64816, AT5G64980, AT5G65040, AT5G65207, AT5G65240, AT5G65305, AT5G65340, AT5G65480, AT5G65550, AT5G65575, AT5G65590, AT5G65609, AT5G65650, AT5G66080, AT5G66240, AT5G66658, AT5G66670, AT5G66710, AT5G66800, AT5G66960, AT5G67090, AT5G67130,
AT5G67290, AT5G67350, AT5G67390, AT5G67430, AT5G67460, AT5G67540, AT5G67610, AtCDC48C, ATCS, ATCSLB05, ATE2F2, ATERDJ2A, ATG2, ATG8F, ATGP4, ATH1, ATH9, ATI2, AtIPCS1, ATK4, ATL1F, ATL8, AtLEA4-1, ATM, ATMDAR2,
ATMYC1, ATN1, ATP-PRT2, ATPK7, ATPMEPCRC, ATPMEPCRD, AtPOT1a, AtS40-3, ATSPO11-1, AUF2, AXR3, AXS1, AZG1, BAC2, BAG2, BAG7, BAM1, BAM3, BAP1, BAS1, BBD1, BBX14, BBX15, BBX21, BCA3,
BCB, BETA-TIP, BGAL12, BGAL8, BGLU10, BGLU15, BGLU22, BGLU31, BGLU40, bHLH071, bHLH093, BIN2, BIN4, BIP3, BIR1, BLH5, BOP1, BPA1, BPEp, BPS1, BRD4, BRIZ1, BRL1, BRL2, BRL3,
BRS1, BSK11, BSK6, BSL1, BST1, BSU1, BTR1L, BUB3.2, bZIP52, bZIP58, BZO2H3, C4H, CALS1, CAM4, Cand3, CARB, CASP3, CAT2, CAT6, CAT8, CAX2, CAX5, CBL9, CBP60G, CCB4,
CCD8, CCP2, CCR2, CDC6, CDF3, CDT1, CEP2, CEP3, CER4, CESA1, CESA9, CH1, CHIA, CHX20, CHX21, CIA2, CIB22, CID4, CID6, CID8, CID9, CIP7, CIPK12, CIPK22, CIPK3,
CIPK4, CIPK9, CKB4, CKI1, ckl10, ckl4, CKL6, CKX3, CKX7, CLE12, CLE21, CLL2, CLPR1, CLT3, CM3, CNBT1, CNGC1, CNGC12, CNGC14, CNGC17, CNGC3, CNGC4, CNX1, CNX3, COBL8,
COP9, COPT1, COPT2, COR15A, COW1, CPFTSY, cpHsc70-2, CPK15, CPK29, CPK6, CPK9, CRCK3, CRF2, CRF5, CRK, CRK25, CRK37, CRK4, CRTISO, CSI1, CSLA02, CSLA14, CSLB02, CSLC12, CSLD5,
CSLG2, CSTF77, CSY5, CUC2, CUL3B, CUL4, CVL1, cwINV4, CWINV5, cwINV6, CXE16, CYCA3;4, CYCB1;3, CYCD3;2, CYCD5;1, cycp3;1, CYCP3;2, CYCP4;3, CYCT1;1, CYP705A3, CYP705A33, CYP705A5, CYP705A9, CYP706A7, CYP707A2,
CYP707A3, CYP710A1, CYP714A2, CYP718, CYP71A15, CYP71A19, CYP71A25, CYP71B16, CYP71B2, CYP71B20, CYP71B37, CYP724A1, CYP79A2, CYP81D6, CYP81D7, CYP81F4, CYP82C4, CYP87A2, CYP94B1, CYP94B2, CYP94C1, CYP96A1, CYP96A4, DAF1, DAG1,
DAW1, DEAR3, DECOY, DEG2, DEL2, DES-1-LIKE, DES1, DGK2, DGK3, DHDPS2, DHNAT2, DIC3, DIR1, DIS1, DiT1, DiT2.2, DLAH, DML1, DMR6, DND1, dNK, DOF2.4, DOF4.4, DREB1A, DRIP1,
DRNL, DRT100, EBS5, EC1.3, ECA2, EDA34, EDE1, EDS5, EER5, EFE, EFS, EHB1, eIFiso4G2, ELF4, ELF4-L2, ELP, emb1129, emb1138, EMB1144, EMB140, emb1441, EMB1467, EMB1586, emb1688, emb1967,
EMB2083, EMB2745, EMB2816, EMB3114, EML1, ENA, ENODL1, ENODL10, ENODL19, ENT6, ENT7, EOL1, EPF2, ERD2, ERD3, ERF2, ERF53, ETT, EXL4, EXL5, EXL7, EXLA1, EXLA3, EXO, EXO70A3,
EXO70D2, EXO84B, EXP26, EXPA17, EXPA20, EXPA21, EXPA22, EXPA6, EXPB2, FAB1, FAB1A, FAB1D, FAF1, FAH1, FAO3, FAR7, FBA2, FdC2, FDH, Fes1B, FHY1, FLA12, FLA13, FLA2, FLA7,
FLC, FLD, FLN2, FMA, FMO GS-OX1, FMO GS-OX3, FMO1, FOLB2, FOLK, FQR1, FRB1, FTIP1, FTSH6, FUC1, FUS12, FUS3, FUS6, FUS9, FUT11, FUT9, FZF, G6PD3, G6PD5, GA20OX3, GA20OX4,
GA20OX5, GA2OX8, GALT1, GAMT2, GASA1, GATL10, GATL7, GAUT1, GAUT11, GAUT14, GBF6, GBSS1, GEM, GEX3, GFAT, GGH2, GGPS3, GH3.17, GH3.3, GH9A1, GID1A, GID1B, GILP, GILT, GlcNAc1pUT2,
GLIP3, GLIP7, GLL22, GLP5, GLP6, GLR3.3, GLU1, GLUR2, GLX2-1, GLX2-4, GLYR1, GONST1, GONST3, GPAT1, GPDHp, GPT2, GPX8, GR-RBP2, GRF2, GRH1, GRL, GRP-3, GRP20, GSA1, GSL03,
GSO1, GSTF12, GSTU1, GSTU19, GSTU27, GSTU28, GSTU6, GSTU7, GT2, GTR1, GulLO3, GulLO4, GYRB3, HAC5, HAF01, HAM2, HAP8, HAT3, HB-12, HB-2, HB-3, HB-7, HB17, HB20, HB33,
HB6, HBT, HCD1, HCF106, HCF152, HCHIB, HD2B, HDA6, HDG11, HDG3, HDT4, HEMA2, HEMD, HHP4, HIK, HIR1, HMA2, HMA5, HMGB2, HSBP, HSD3, HSFB3, HSFB4, HSFC1, HSL1,
HTA2, HVA22C, HVA22D, HVT1, HXK2, IAA12, IAA13, IAA14, IAA16, IAA2, ICE1, ICK6, ICU2, IDA, IDL5, IGMT1, IGMT2, ILL6, IM, IMK2, IMPA-5, IMPL2, IPP1, IQD1, IQD12,
IQD13, IQD26, IQD27, IQD5, iqd9, IRT2, IRX9-L, ISU1, J2, JAL22, JAL33, JAL34, JAZ3, JP630, KAI2, KAN2, KAPP, KAT2, KCO6, KCS21, KEA6, KICP-02, KING1, KNAT4, KOB1,
KRP2, KRP6, LAC12, LAC8, LACS9, LAF1, LAG1, LAG13, LAS, LAS1, LAX3, LAZ5, LBA1, LBD14, LBD15, LBD27, LBD29, LBD31, LBD32, LBD37, LBD9, LCD, LCR, LCR20, LCR21,
LCR22, LCR24, LCR28, LCR3, LCR31, LCR32, LCR46, LCR54, LCR57, LCR63, LCR68, LCR69, LCR7, LCR8, LCR81, LDL1, LDL2, LECRKA4.2, LEP, LETM2, LEW3, LGO, LGT9, LHCA2, LHCB2.1,
LINC1, LINC2, LOG8, LOH2, LON4, LOV1, LpxD1, LRL1, LSH6, LSH7, LSH9, LSMT-L, LSU3, LTP4, LUL1, LUL3, LWD2, LYC, LYM2, MAD2, MAN1, MAP2B, MAP65-7, MAP70-2, MAPKKK20,
MCA1, MDAR4, MDP40, MEB2, MEE11, MEE13, MEE23, MEE53, MEE62, MEF22, MES10, MES4, MES7, MGL, MIR157a, MIR164c, MIR165a, MIR166e, MIR169d, MIR169e, MIR171c, MIR172e, MIR391, MIR393a, MIR394a,
MIR417, MIR426, MIR822, MIR823, MIR865, MIR866, MIR869, MKK7, MKP1, MLO3, MLP34, MLP423, MMP, MPK16, MPK20, MPK9, MRB1, MSI3, MSL4, MSR1, MSRB4, MT3, mtACP3, MTHFR2, MUB2,
MUM4, MUR3, MYB0, MYB108, MYB122, MYB26, MYB28, MYB34, MYB36, MYB37, MYB40, MYB42, MYB47, MYB66, MYB68, MYB76, MYB89, MYB90, MYBC1, NAC003, NAC004, NAC007, NAC011, NAC032, NAC050,
NAC080, NAC088, NAC090, NAC095, NAC1, NAC105, NAC2, NADK1, NADK2, NADP-ME2, NAGS1, NAI1, NAI2, NAP, NAP12, NAXT1, NDA2, NDF5, NDP1, NET4A, NF-YA5, NF-YC11, NFU1, NGA3, NHX2,
NHX4, NHX5, NIA2, NiaP, NIC1, NIK2, NIP4;1, NLP7, NOGC1, NOI, NPGR1, NPR1, NRAMP2, NRAMP6, NRPB4, NRPB8B, NRPD1B, NRPD2A, NRPE3B, NSP2, NST1, NTL, NTL8, NUDT12, NUDT17,
NUDT21, NUDX25, OBP1, OCT2, OFP2, OFP5, OFP8, OLI2, OMT1, OPS, OPT1, OPT2, ORP1A, ORP1B, ORP1C, ORP4B, OTP81, OTP82, OVA5, P5CS1, P5CS2, PABN1, PAO2, PAO5, PAP15,
PAP19, PAP23, PAPS2, PARP1, PARVUS, PATL1, PBB1, PBP1, PCK2, PCME, PCR1, PDE320, PDE340, PDF1.3, PDF1.5, PDIL1-6, PDK1, PDLP6, PEN1, PEP7, PEPR2, PERK3, PETC, PEX1, PEX22,
PEX6, PFK1, PFN2, PGI1, PGIP1, PGL1, PGL2, PGLCT, PGR7, PGRL1B, Phox1, PHR1, PHS1, PHT2;1, PHT4;1, PHT4;3, PHT4;5, PI4K GAMMA 7, PIF3, PIF4, PIN3, PIN8, PIP1A, PIP1C, PIP2;4,
PIP2;5, PIP2A, PIP2B, PIP5K1, PIP5K9, PIRL1, PIRL4, PIRL5, PIRL6, PIRL7, PIRL8, PK1B, PKP-ALPHA, PKT4, PLA2-ALPHA, PLC9, PLDALPHA2, PLDGAMMA1, PLL1, PLL5, PLP5, PME44, PMEAMT, PMEPCRA, PMSR2,
PMT5, PNT1, POLA3, POLGAMMA2, POP2, PP2-A13, PP2-A15, PPa4, PPC3, PPD6, PPOX, PPR40, PRE1, PRF1, PRN, PROT2, PRP4, PRR9, PRS, PRSL1, PSAK, PSBY, PSI-P, PSK1, PSK3,
PSK4, PSRP3/1, PSY1R, PTAC2, PTI1-4, PTP1, PTR3, PUB18, PUB25, PUB29, PUB38, PUB39, PUB45, PUM10, PUM14, PUM15, PUM22, PUM4, PUM7, PUM8, PUP6, PUX2, PUX4, PVA12, PXN,
PXY, PYD1, PYD4, PYL1, QRT1, QRT2, QUL2, QWRF4, RAB7A, RABA1e, RABA1i, RABA2c, RABA5d, RABA5E, RABB1a, RABC2A, RABC2b, RABG3B, RAC2, RALF1, RALFL10, RALFL20, RALFL31, RALFL34, RALFL6,
RALFL7, RAN1, RAP2.2, RBL5, RBOHB, RBP1, RBP31, RBX1, RCD1, RCY1, RD19, RD2, RDM4, RDUF2, REV, RFO1, RGE1, RGF7, RGL1, RGLG4, RH20, RH39, RHA1, RHA2A, RHA2B,
RHD1, RHM1, RIC10, RIC3, RIC4, RIN13, RK2, RKD1, RKD2, RKD3, RKD4, RKP, RL6, RLK, RLP28, RLP29, RLP32, RLP35, RLP44, RLP45, RLP55, RNS1, ROC3, ROC5, ROD1,
ROT3, ROXY1, RPF2, RPL15, RPL18, rps15ae, RPS18C, RPS5B, RPT2, RR21, RR23, RRC1, RRP41L, RRTF1, RSL1, RTFL12, RTFL15, RTFL19, RTFL3, RTFL6, RTM1, RTM3, RTNLB13, RTNLB3, RTV1,
RUG2, RUP2, RUXF, RWA1, RXF12, SAC8, SAG101, SAG12, SAG20, SAG29, SAH7, SAP, SAP130a, SBT3.5, SCAMP3, SCAMP5, SCE1, SCL5, SCN1, SCP2, scpl22, scpl23, scpl40, SCPL9, SCRL15,
SCRL16, SCRL18, SCRL19, SCRL23, SCRL26, SCRL4, SCRL5, SCRL6, SDE3, SDG25, SDG4, SDH2-2, SDH8, SDP6, SDR5, SERAT2;1, SEX1, SFH3, SGT, SGT1B, SHH1, SHI, SHM2, SHOC1, SIK1,
SK 11, SK13, SK14, SK20, SKB1, SKP2B, sks11, sks18, SLAH4, SLK2, SLOMO, SMG7, SMO1-1, SnRK1.3, SNRK2.10, SNRK2.5, SOG1, SOL1, SOS3, SOT7, SP1L5, SPDS2, SPP1, SPT16, SQE2,
SQP1, SRF3, SRF6, SRF7, SRT1, SS1, ST4C, STI, STO, STOMAGEN, STP11, STY17, STY8, SUB, SUC5, SUC8, SUC9, SUFE2, SUMM2, SUN2, SUS4, SUS6, SVR3, SWEET11, SWEET17,
SWEET2, SWEET4, SWEET8, SYP21, SYP71, TAAC, TAC1, TAF11, TASIR-ARF, TBL14, TBL15, TBL18, TBL19, TBL22, TBL25, TBL27, TBL28, TBL3, TBL33, TBL38, TBL41, TBL6, TBL9, TBP2, TCH2,
TCP14, TCP20, TCP4, TDT, TET14, TET17, TET8, TET9, TFIIIA, TFL2, TGA4, THO7, THY-2, Tic20-IV, TIFY7, TIFY8, TIM17-2, TIP4;1, TKL, TOC64-III, TOC75-IV, TOE3, TOM20-4, TOPP9, TPK2,
TPK4, TPS02, TPS03, TPS10, TPS12, TPS4, TPS8, TPST, TRFL5, TRFL9, TRH1, TRM10, TRM11, TRM12, TRM14, TRM21, TRM23, TRM26, TRM82, TRM9, TRP1, TRXF1, TSC10B, TSF, TT1,
TT12, TTA2, TTL3, TUA3, TUA5, TUB8, U6-29, U60.2F, UAH, UAP56a, UBC17, UBC30, UBC31, UBC37, UBC5, UBP15, UBP18, UBP19, UBP20, UBP8, UBP9, UCL1, UCN, UCP2, UDG4,
UGD1, UGT74F2, UGT76C2, UGT84A1, UGT84A3, UGT84A4, UGT84B1, UGT84B2, UGT85A2, UGT88A1, UMAMIT25, UMAMIT3, UMAMIT30, UMAMIT4, UMAMIT41, UPL7, VAMP712, VATG3, VHA-A2, VIM1, VIM2, VIM4, VIM5, VLN1, VND1,
VPS22, VPS60.2, VPS9B, VRN5, VSR6, VTC5, WAG1, WAT1, WIN2, WIP3, WIP4, WIT2, WLIM2a, WNK1, WNK3, WNK8, WOX8, WRKY10, WRKY11, WRKY12, WRKY14, WRKY17, WRKY2, WRKY21, WRKY29,
WRKY35, WRKY39, WRKY65, WSD1, XCP2, XCT, XIF, XLG3, XPB2, XPO1B, XRCC4, XRI1, XSP1, XTH15, XTH29, XTH30, XTH8, Y14, YLS7, YUC5, YUC6, YUC7, YUC8, YY1, ZAC,
ZAR1, ZFHD1, ZFP1, ZFP6, ZIGA4, ZIP1, ZIP2, ZIP5, ZPR1, ZPR2, ZPR4, ZW2, ZW9

Regulon: PHV binding targets
Family: HB
Product: Homeobox-leucine zipper family protein / lipid-binding START domain-containing protein
GEO sample: GSM1925338
